# Influenza A virus (A/Northern Territory/60/1968(H3N2)) nonstructural protein 1 (gene: NS1)

Organism: Homo sapiens
Source: Enrichr library Virus-Host PPI P-HIPSTer 2020
Set type: human proteins that interact, or are predicted to interact, with a virus or viral protein
Resource: http://phipster.org/

Genes (24):
- APP (amyloid beta precursor protein)
- ARHGEF4 (Rho guanine nucleotide exchange factor 4)
- BRCA1 (BRCA1 DNA repair associated)
- CHD1 (chromodomain helicase DNA binding protein 1)
- CPSF4 (cleavage and polyadenylation specific factor 4)
- CTNNB1 (catenin beta 1)
- GRB2 (growth factor receptor bound protein 2)
- ITGA4 (integrin subunit alpha 4)
- PFAS (phosphoribosylformylglycinamidine synthase)
- RAD23B (RAD23 nucleotide excision repair protein B)
- SFN (stratifin)
- SRC (SRC proto-oncogene, non-receptor tyrosine kinase)
- STAT1 (signal transducer and activator of transcription 1)
- STAT3 (signal transducer and activator of transcription 3)
- TERF1 (telomeric repeat binding factor 1)
- TERF2 (telomeric repeat binding factor 2)
- TPM1 (tropomyosin 1)
- WDR5 (WD repeat domain 5)
- YWHAB (tyrosine 3-monooxygenase/tryptophan 5-monooxygenase activation protein beta)
- YWHAE (tyrosine 3-monooxygenase/tryptophan 5-monooxygenase activation protein epsilon)
- YWHAG (tyrosine 3-monooxygenase/tryptophan 5-monooxygenase activation protein gamma)
- YWHAH (tyrosine 3-monooxygenase/tryptophan 5-monooxygenase activation protein eta)
- YWHAQ (tyrosine 3-monooxygenase/tryptophan 5-monooxygenase activation protein theta)
- YWHAZ (tyrosine 3-monooxygenase/tryptophan 5-monooxygenase activation protein zeta)
